GO0016339 calcium dependent cell cell adhesion
Homo sapiens, miEAA, miRWalk GO mature

microRNAs (21):
- hsa-miR-27b-5p
- hsa-miR-1-3p
- hsa-miR-125b-5p
- hsa-miR-138-5p
- hsa-miR-142-3p
- hsa-miR-155-5p
- hsa-miR-194-5p
- hsa-miR-124-3p
- hsa-miR-16-5p
- hsa-miR-130b-5p
- hsa-miR-128-3p
- hsa-miR-204-5p
- hsa-miR-10a-5p
- hsa-miR-196b-5p
- hsa-miR-196a-5p
- hsa-miR-18a-3p
- hsa-miR-145-5p
- hsa-miR-615-3p
- hsa-miR-335-5p
- hsa-miR-30a-5p
- hsa-miR-148b-3p
